# Smad9

Organism: Mus musculus
Source: miEAA, miRTarBase mature

microRNAs (18):
- mmu-miR-10a-5p
- mmu-miR-10b-5p
- mmu-miR-1199-5p
- mmu-miR-1894-5p
- mmu-miR-2183
- mmu-miR-27a-3p
- mmu-miR-298-5p
- mmu-miR-3082-5p
- mmu-miR-3102-5p
- mmu-miR-323-5p
- mmu-miR-339-5p
- mmu-miR-340-5p
- mmu-miR-431-5p
- mmu-miR-434-3p
- mmu-miR-665-3p
- mmu-miR-669e-5p
- mmu-miR-706
- mmu-miR-709
